Organism: Escherichia coli K-12
Source: Gene Ontology annotations
Aspect: molecular function
Evidence codes: IBA biological aspect of ancestor

Genes annotated directly (3):
- rihB (pyrimidine-specific ribonucleoside hydrolase RihB): enables, IBA
- rihC (ribonucleoside hydrolase RihC): enables, IBA
- rihA (pyrimidine-specific ribonucleoside hydrolase RihA): enables, IBA

Further genes annotated to more specific terms (2):
xapA mtn

GO term: purine nucleosidase activity
Catalysis of the reaction: a N-D-ribosylpurine + H2O = a purine + D-ribose.
Identifier: GO:0008477
Synonyms: purine nucleosidase reaction
Parent terms: is a hydrolase activity, hydrolyzing N-glycosyl compounds
Child terms with annotated genes: methylthioadenosine nucleosidase activity (1); adenosine nucleosidase activity (1); inosine nucleosidase activity (2)
